TG(18:1(9Z)/22:4(7Z,10Z,13Z,16Z)/20:3n6)
Homo sapiens, Harmonizome dataset HMDB Metabolites of Enzymes

Link: http://www.hmdb.ca/metabolites/HMDB50129
Set type: metabolite
Association: protein-metabolite associations by manual literature curation
Measurement: association by literature curation

Genes (34):
- APOA1 (apolipoprotein A1)
- APOA4 (apolipoprotein A4)
- APOA5 (apolipoprotein A5)
- APOB (apolipoprotein B)
- APOC3 (apolipoprotein C3)
- APOE (apolipoprotein E)
- CD36 (CD36 molecule (CD36 blood group))
- CEL (carboxyl ester lipase)
- CES1 (carboxylesterase 1)
- CETP (cholesteryl ester transfer protein)
- CPT1A (carnitine palmitoyltransferase 1A)
- CPT1B (carnitine palmitoyltransferase 1B)
- CPT2 (carnitine palmitoyltransferase 2)
- DGAT1 (diacylglycerol O-acyltransferase 1)
- DGAT2 (diacylglycerol O-acyltransferase 2)
- LIPA (lipase A, lysosomal acid type)
- LIPC (lipase C, hepatic type)
- LIPE (lipase E, hormone sensitive type)
- LIPF (lipase F, gastric type)
- LIPG (lipase G, endothelial type)
- LPL (lipoprotein lipase)
- MGLL (monoglyceride lipase)
- MOGAT1 (monoacylglycerol O-acyltransferase 1)
- MOGAT2 (monoacylglycerol O-acyltransferase 2)
- MOGAT3 (monoacylglycerol O-acyltransferase 3)
- MTTP (microsomal triglyceride transfer protein)
- P4HB (prolyl 4-hydroxylase subunit beta)
- PLB1 (phospholipase B1)
- PNLIP (pancreatic lipase)
- PNLIPRP1 (pancreatic lipase related protein 1)
- PNLIPRP2 (pancreatic lipase related protein 2 (gene/pseudogene))
- PNPLA3 (patatin like domain 3, 1-acylglycerol-3-phosphate O-acyltransferase)
- PNPLA4 (patatin like domain 4, phospholipase and triacylglycerol lipase)
- SLC27A1 (solute carrier family 27 member 1)
